Relations of Homo sapiens SOX30 in MSigDB transcription factor motif sets, through Pathway Commons

SOX30 has its expression controlled by ETS2; MAZ.